Organism: Rattus norvegicus
Source: Rat Genome Database disease ontology annotations
Evidence codes: ISO sequence orthology

Genes annotated directly (1):
- Yipf5 (Yip1 domain family, member 5): ISO from OMIM; ISO from ClinVar PMID:25741868

Disease: microcephaly, epilepsy, and diabetes syndrome 2
A microcephaly, epilepsy, and diabetes syndrome that has material basis in homozygous mutation in the YIPF5 gene on chromosome 5q31.
Identifier: DOID:0070831
Synonyms: MEDS2
Parent terms: is a microcephaly, epilepsy, and diabetes syndrome
